Organism: Homo sapiens
Source: Harmonizome dataset GO Cellular Component Annotations 2025
Set type: cellular component
Association: gene-cellular component associations from curated gene annotations
Measurement: association by literature curation

Genes (55):
- AP1G1 (adaptor related protein complex 1 subunit gamma 1)
- AREG (amphiregulin)
- HLA-DRB5 (major histocompatibility complex, class II, DR beta 5)
- GOSR2 (golgi SNAP receptor complex member 2)
- SAR1B (secretion associated Ras related GTPase 1B)
- LMAN1 (lectin, mannose binding 1)
- TMED10 (transmembrane p24 trafficking protein 10)
- HLA-A (major histocompatibility complex, class I, A)
- HLA-DQB2 (major histocompatibility complex, class II, DQ beta 2)
- HFE (homeostatic iron regulator)
- SEC24D (SEC24 homolog D, COPII component)
- HLA-E (major histocompatibility complex, class I, E)
- HLA-DRB3 (major histocompatibility complex, class II, DR beta 3)
- CNIH2 (cornichon family AMPA receptor auxiliary protein 2)
- HLA-DQA2 (major histocompatibility complex, class II, DQ alpha 2)
- SLC30A5 (solute carrier family 30 member 5)
- TMED2 (transmembrane p24 trafficking protein 2)
- CNIH3 (cornichon family AMPA receptor auxiliary protein 3)
- HLA-DRA (major histocompatibility complex, class II, DR alpha)
- KDELR1 (KDEL endoplasmic reticulum protein retention receptor 1)
- HLA-DQA1 (major histocompatibility complex, class II, DQ alpha 1)
- SEC24A (SEC24 homolog A, COPII component)
- VTI1A (vesicle transport through interaction with t-SNAREs 1A)
- TGFA (transforming growth factor alpha)
- TEPSIN (TEPSIN adaptor related protein complex 4 accessory protein)
- SEC16B (SEC16 homolog B, endoplasmic reticulum export factor)
- CNIH1 (cornichon family member 1)
- VMA12 (vacuolar ATPase assembly factor VMA12)
- SEC16A (SEC16 homolog A, endoplasmic reticulum export factor)
- SEC31A (SEC31 homolog A, COPII component)
- DENND1A (DENN domain containing 1A)
- USO1 (USO1 vesicle transport factor)
- KDELR2 (KDEL endoplasmic reticulum protein retention receptor 2)
- HLA-C (major histocompatibility complex, class I, C)
- CD74 (CD74 molecule)
- SEC31B (SEC31 homolog B, COPII component)
- CD59 (CD59 molecule (CD59 blood group))
- GRIA1 (glutamate ionotropic receptor AMPA type subunit 1)
- SEC24C (SEC24 homolog C, COPII component)
- HLA-F (major histocompatibility complex, class I, F)
- SEC23A (SEC23 homolog A, COPII component)
- HLA-DPA1 (major histocompatibility complex, class II, DP alpha 1)
- HLA-B (major histocompatibility complex, class I, B)
- B2M (beta-2-microglobulin)
- STX5 (syntaxin 5)
- VTI1B (vesicle transport through interaction with t-SNAREs 1B)
- SEC22B (SEC22 homolog B, vesicle trafficking protein)
- SEC13 (SEC13 homolog, nuclear pore and COPII component)
- HLA-G (major histocompatibility complex, class I, G)
- HLA-DRB4 (major histocompatibility complex, class II, DR beta 4)
- HLA-DRB1 (major histocompatibility complex, class II, DR beta 1)
- KDELR3 (KDEL endoplasmic reticulum protein retention receptor 3)
- FOLR2 (folate receptor beta)
- MCFD2 (multiple coagulation factor deficiency 2, ER cargo receptor complex subunit)
- SEC24B (SEC24 homolog B, COPII component)

Gene set: coated vesicle membrane
The lipid bilayer surrounding a coated vesicle. (Gene Ontology, GO_0030662)
Link: http://amigo.geneontology.org/amigo/term/GO:0030662
